Organism: Macaca mulatta
Source: Gene Ontology annotations
Aspect: biological process
Evidence codes: IBA biological aspect of ancestor; IEA electronic annotation

Genes annotated directly (1):
- PTPRO (protein tyrosine phosphatase receptor type O): involved in, IBA; IEA

Genes annotated directly: involved in, IEA (5):
BASP1, EDNRA, KLF15, EDN1, PROM1

Further genes annotated to more specific terms (6):
JAG1, MAGI2, MYO1E, NOTCH2, NPHS1, NPHS2

GO term: podocyte differentiation
The process in which a relatively unspecialized cell acquires specialized features of a glomerular visceral epithelial cell. A glomerular visceral epithelial cell is a specialized epithelial cell that contains 'feet' that interdigitate with the 'feet' of other glomerular epithelial cells.
Identifier: GO:0072112
Synonyms: glomerular visceral epithelial cell differentiation
Parent terms: is a renal filtration cell differentiation; is a glomerular epithelial cell differentiation
Child terms with annotated genes: podocyte development (6); metanephric podocyte differentiation (1)
